Organism: Homo sapiens
Source: Harmonizome dataset GO Biological Process Annotations 2015
Set type: biological process

Genes (63):
ACTA1, ACTC1, ACTN2, ACTN3, CAMK2D, DES, DMD, EMP2, EPB41L5, FNBP1L, FRMD6, MYBPC1, MYBPC2, MYBPC3, MYH10, MYH14, MYH2, MYH3, MYH4, MYH6, MYH7, MYH8, MYH9, MYL1, MYL2,
MYL3, MYL4, MYL6, MYL6B, MYO1B, MYO1E, MYO5A, MYO6, MYO7A, MYO9B, NEB, PARD3, PARVA, ROCK1, SLC9A1, SUN2, SYNE2, TCAP, TMOD1, TNNC1, TNNC2, TNNI1, TNNI2, TNNI3, TNNT1,
TNNT2, TNNT3, TPM1, TPM2, TPM3, TPM4, TTN, VIL1, VIM, WAS, WASF2, WASL, WIPF1

Gene list: actin filament-based movement
Movement of organelles or other particles along actin filaments, or sliding of actin filaments past each other, mediated by motor proteins. (Gene Ontology, GO_0030048)
Link: http://amigo.geneontology.org/amigo/term/GO:0030048
